Organism: Homo sapiens
Source: Enrichr library GeDiPNet 2023
Set type: genes associated with a disease
Resource: http://gedipnet.bicnirrh.res.in/

Genes (9):
- COMT (catechol-O-methyltransferase)
- UFD1 (ubiquitin recognition factor in ER associated degradation 1)
- HIRA (histone cell cycle regulator)
- SEC24C (SEC24 homolog C, COPII component)
- ARVCF (ARVCF delta catenin family member)
- TBX1 (T-box transcription factor 1)
- RREB1 (ras responsive element binding protein 1)
- JMJD1C (jumonji domain containing 1C)
- GP1BB (glycoprotein Ib platelet subunit beta)

Set: Myelomeningocele
